Organism: Aspergillus nidulans FGSC A4
Source: Gene Ontology annotations
Aspect: cellular component
Evidence codes: IBA biological aspect of ancestor

Genes annotated directly (2):
- ANIA_06574 (E3 ubiquitin-protein ligase BRE1): part of, IBA
- uvsJ: part of, IBA

GO term: HULC complex
A ubiquitin ligase complex that contains two RING finger proteins, which have ubiquitin ligase activity, in addition to a protein with ubiquitin-conjugating enzyme activity; catalyzes the ubiquitination of histone H2B at lysine 119 (or the equivalent residue). In Schizosaccharomyces the subunits are Rhp6, Shf1, Brl2/Rfp1 and Brl1/Rfp2.
Identifier: GO:0033503
Parent terms: is a ubiquitin ligase complex; is a ubiquitin conjugating enzyme complex; part of chromatin
